# retinitis pigmentosa 35

Organism: Xenopus laevis
Source: Alliance of Genome Resources disease annotations
Evidence codes: IEA electronic annotation

A retinitis pigmentosa that has material basis in mutation in the SEMA4A gene on chromosome 1q22.

Associated genes (2):
- sema4a.L (sema domain, immunoglobulin domain (Ig), transmembrane domain (TM) and short cytoplasmic domain, (semaphorin) 4A L homeolog): implicated via orthology, IEA based on SEMA4A (Hsa)
- sema4a.S (sema domain, immunoglobulin domain (Ig), transmembrane domain (TM) and short cytoplasmic domain, (semaphorin) 4A S homeolog): implicated via orthology, IEA based on SEMA4A (Hsa)

Identifier: DOID:0110357
Synonyms: RP35
Parent terms: is a autosomal dominant disease; is a autosomal recessive disease; is a retinitis pigmentosa
